hsa-miR-33a-5p
Homo sapiens, Harmonizome dataset MiRTarBase microRNA Targets

Link: http://mirtarbase.mbc.nctu.edu.tw/php/detail.php?mirtid=MIRT003672
Set type: microRNA
Association: target gene-microRNA associations from low-throughput or high-throughput microRNA targeting studies
Measurement: association by data aggregation

Genes (80):
CMIP GPR137C RBSN PTHLH ABCB11 SH3PXD2A PCGF2 RPRD1B STRBP NCOA6 CROT FBXO30 RPS23 RTN4 NPC1 ANKRD29 TSG101 SGMS1 RHBDD1 BMI1 NUFIP2 EXOC4 IRS2 BCL10 NCOA3
KLF9 PIM3 SLC39A14 HMGB2 SRC RUNDC3B TRIR DCBLD2 RAP2C HIF1A CRY2 CSNK1G3 FOXP1 BRWD1 TRIM23 RAB5A PCM1 ZC3H12C LDHA PPP1R9A HOXA9 MRPL58 IER5 YWHAH STYX
CEBPG SERTAD2 PIM1 TGOLN2 ERBIN LRRC8A MLX NFYC ERO1B ABCA1 LIMA1 BSDC1 BTBD2 RNF19A GTF2H3 ZNF217 TIA1 VTI1B MAPK8 GLE1 MIER3 KCNK1 DSC3 TMEM65 SHCBP1
NR2C2AP SAMD8 GXYLT1 AKAP11 PAPOLG
